Organism: Homo sapiens
Source: miEAA, GO Annotations indirect mature

microRNAs (71):
hsa-miR-6821-3p hsa-miR-6817-3p hsa-miR-660-3p hsa-miR-6769b-3p hsa-miR-197-3p hsa-miR-372-5p hsa-miR-548ap-3p hsa-miR-3679-3p hsa-miR-548as-3p hsa-miR-6778-3p hsa-miR-6791-3p hsa-miR-6836-3p hsa-miR-1976 hsa-miR-4723-3p hsa-miR-3119 hsa-miR-548ay-3p hsa-miR-6858-3p hsa-miR-6873-3p hsa-miR-6795-3p hsa-miR-3934-5p hsa-miR-4284 hsa-miR-7110-3p hsa-miR-125a-3p hsa-miR-26b-5p hsa-miR-4722-3p
hsa-miR-4524b-3p hsa-miR-26a-5p hsa-miR-4446-5p hsa-miR-6787-3p hsa-miR-6734-3p hsa-miR-4465 hsa-miR-4676-5p hsa-miR-4772-3p hsa-miR-548t-3p hsa-miR-7975 hsa-miR-34c-3p hsa-miR-378a-5p hsa-miR-6832-5p hsa-miR-548at-3p hsa-miR-621 hsa-miR-6826-3p hsa-miR-1255b-2-3p hsa-miR-1297 hsa-miR-3183 hsa-miR-6887-3p hsa-miR-1304-3p hsa-miR-4695-3p hsa-miR-616-5p hsa-miR-6892-3p hsa-miR-6890-3p
hsa-miR-7-5p hsa-miR-6727-3p hsa-miR-764 hsa-miR-2276-3p hsa-miR-575 hsa-miR-371a-5p hsa-miR-371b-5p hsa-miR-6829-3p hsa-miR-5000-5p hsa-miR-6790-3p hsa-miR-4524a-3p hsa-miR-4485-5p hsa-miR-5193 hsa-miR-411-5p hsa-miR-5001-3p hsa-miR-6736-3p hsa-miR-6747-3p hsa-miR-548aa hsa-miR-2355-5p hsa-miR-373-5p hsa-miR-6823-5p

microRNA set: FATZ binding (GO:0051373)
